# hydrocephalus

Organism: Caenorhabditis elegans
Source: Alliance of Genome Resources disease annotations
Evidence codes: IEA electronic annotation

A cerebral degeneration characterized by an abnormal accumulation of cerebrospinal fluid in the ventricles of the brain, leading to progressive enlargement of the head.

Associated genes (15):
- add-1 (Adducin-related protein 1;Class II aldolase/adducin N-terminal domain-containing protein): implicated via orthology, IEA based on Add1 (Mmu)
- add-2 (Adducin-related protein 2;Class II aldolase/adducin N-terminal domain-containing protein): implicated via orthology, IEA based on Add1 (Mmu)
- efl-1 (E2F/DP family winged-helix DNA-binding domain-containing protein): implicated via orthology, IEA based on E2f5 (Mmu)
- fmi-1 (Cadherin EGF LAG seven-pass G-type receptor fmi-1): implicated via orthology, IEA based on Celsr2 (Mmu)
- hmg-1.2 (High mobility group protein 1.2): marker via orthology, IEA based on Hmgb1 (Rno)
- hsp-60 (Chaperonin homolog Hsp-60, mitochondrial;Heat shock protein 60): marker via orthology, IEA based on Hspd1 (Rno)
- lad-2 (Ig-like domain-containing protein;Neuroglian): marker via orthology, IEA based on L1CAM (Hsa)
- lin-41 (Protein lin-41): implicated via orthology, IEA based on Trim71 (Mmu)
- mboa-7 (Membrane-bound acylglycerophosphatidylinositol O-acyltransferase mboa-7): implicated via orthology, IEA based on Mboat7 (Mmu)
- mks-3 (Meckelin): implicated via orthology, IEA based on Tmem67 (Rno)
- pat-3 (Integrin beta pat-3): implicated via orthology, IEA based on Itgb1 (Rno)
- picc-1 (PAC-1 interacting and coiled-coil domain-containing protein 1): implicated via orthology, IEA based on Ccdc85c (Mmu), Ccdc85c (Rno)
- R05G6.5 (Uroporphyrinogen-III synthase): implicated via orthology, IEA based on Nme5 (Mmu)
- sox-2 (HMG box domain-containing protein;Transcription factor sox-2): implicated via orthology, IEA based on Sox3 (Mmu)
- swsn-1 (SANT domain-containing protein;SWI/SNF complex subunit SMARCC2;SWIRM-assoc_1 domain-containing protein): implicated via orthology, IEA based on SMARCC1 (Hsa)

Further genes annotated to more specific terms (19):
pdi-1, dhp-1, hum-7, R08E3.3, sec-24.1, pdi-2, sorf-2, mpz-1, dhp-2, crb-1, aps-1, hda-6, M04D5.1, hyls-1, F26G1.1, grdn-1, unc-33, ref-2, wshc-5

Identifier: DOID:10908
Synonyms: aqueductal stenoses; aqueductal stenosis; cerebral ventriculomegalies; Cerebral Ventriculomegaly; fetal cerebral ventriculomegalies; fetal cerebral ventriculomegaly
Parent terms: is a cerebral degeneration
Child terms with annotated genes: hydrolethalus syndrome (1); Cole-Carpenter syndrome (4); congenital hydrocephalus (5); ventriculomegaly - cystic kidney disease (1); X-linked VACTERL association (1); chondrodysplasia with platyspondyly, distinctive brachydactyly, hydrocephaly, and microphthalmia (1); obstructive hydrocephalus (1); communicating hydrocephalus (2); Dandy-Walker syndrome (8)
